Organism: Aspergillus nidulans FGSC A4
Source: Gene Ontology annotations
Aspect: molecular function
Evidence codes: IEA electronic annotation

Genes annotated directly (1):
- glpV: enables, IEA

GO term: 1,4-alpha-oligoglucan phosphorylase activity
Catalysis of the reaction: 1,4-alpha-D-glucosyl(n) + phosphate = 1,4-alpha-D-glucosyl(n-1) + alpha-D-glucose 1-phosphate.
Identifier: GO:0004645
Parent terms: is a hexosyltransferase activity
Child terms with annotated genes: glycogen phosphorylase activity (1)
